microRNA set: Zfp397
Species: Mus musculus
Database: miEAA, miRTarBase mature

microRNAs (8):
mmu-miR-5125 mmu-miR-24-3p mmu-miR-3470a mmu-miR-7b-5p mmu-miR-3087-3p mmu-miR-3110-5p mmu-miR-15a-5p mmu-miR-340-5p
